Organism: Homo sapiens
Source: Harmonizome dataset GO Molecular Function Annotations 2025
Set type: molecular function
Association: gene-molecular function associations from curated gene annotations
Measurement: association by literature curation

Genes (12):
WIZ, NOP56, HSP90AB1, RESF1, CBX1, LCORL, LCOR, PRDM4, CTNNB1, CBX3, PRDM12, PHF1

Set: histone methyltransferase binding
Interacting selectively and non-covalently with a histone methyltransferase enzyme. (Gene Ontology, GO_1990226)
Link: http://amigo.geneontology.org/amigo/term/GO:1990226
